Organism: Homo sapiens
Source: miEAA, NPInter mature

microRNAs (71):
- hsa-miR-103a-2-5p
- hsa-miR-107
- hsa-miR-1184
- hsa-miR-124-3p
- hsa-miR-1284
- hsa-miR-1323
- hsa-miR-136-3p
- hsa-miR-152-3p
- hsa-miR-185-3p
- hsa-miR-186-3p
- hsa-miR-192-3p
- hsa-miR-196b-3p
- hsa-miR-200b-3p
- hsa-miR-200c-3p
- hsa-miR-2052
- hsa-miR-215-5p
- hsa-miR-2276-3p
- hsa-miR-23c
- hsa-miR-28-3p
- hsa-miR-29a-5p
- hsa-miR-29b-2-5p
- hsa-miR-300
- hsa-miR-302c-3p
- hsa-miR-3140-3p
- hsa-miR-3148
- hsa-miR-3163
- hsa-miR-323b-3p
- hsa-miR-329-3p
- hsa-miR-362-3p
- hsa-miR-370-3p
- hsa-miR-373-3p
- hsa-miR-377-3p
- hsa-miR-379-3p
- hsa-miR-380-3p
- hsa-miR-381-3p
- hsa-miR-382-5p
- hsa-miR-411-3p
- hsa-miR-4275
- hsa-miR-4282
- hsa-miR-429
- hsa-miR-4306
- hsa-miR-4311
- hsa-miR-452-3p
- hsa-miR-4644
- hsa-miR-466
- hsa-miR-4676-3p
- hsa-miR-490-3p
- hsa-miR-506-3p
- hsa-miR-509-3-5p
- hsa-miR-509-3p
- hsa-miR-512-3p
- hsa-miR-520f-3p
- hsa-miR-532-3p
- hsa-miR-548a-3p
- hsa-miR-548c-3p
- hsa-miR-548e-3p
- hsa-miR-548f-3p
- hsa-miR-548o-3p
- hsa-miR-548x-3p
- hsa-miR-5590-3p
- hsa-miR-576-3p
- hsa-miR-603
- hsa-miR-616-3p
- hsa-miR-656-3p
- hsa-miR-6835-3p
- hsa-miR-6893-3p
- hsa-miR-744-3p
- hsa-miR-889-3p
- hsa-miR-892c-3p
- hsa-miR-944
- hsa-miR-96-3p

microRNA set: UTY
